methionine metabolic process (GO:0006555)
Mus musculus, miEAA, GO Annotations indirect mature

microRNAs (2):
mmu-miR-124-3p mmu-miR-26a-5p
